Organism: Homo sapiens
Source: Harmonizome dataset TargetScan Predicted Conserved microRNA Targets
Set type: microRNA
Association: target gene-microRNA associations predicted using conserved miRNA seed sequences
Measurement: association by computational motif search

Genes (217):
KRTAP11-1, UBE2D3, SIRAL2, WT1, QSER1, MNT, RING1, PBX1, MPC1L, NAP1L1, COQ10B, PDCD6IP, C1orf122, PRKD3, COPS2, SHISA9, MAPK4, RIT1, WIPF2, GABRG2, CDC14B, DCLK2, BTBD7, CDV3, ASXL1,
NATD1, MAP3K3, LGI3, NR4A2, NDFIP2, ARID4B, HOXC8, ZNF25, NBEA, WWC3, PURB, COPZ2, TNFSF11, MINAR1, ABHD8, ZNF827, SMC5, SPATS2, TNPO2, KCTD5, ABCD3, CCDC92, CAVIN1, TOX2, CYTL1,
LINGO4, MEF2C, SRGAP3, ITGA5, INTS2, VAMP3, USP48, GOLM2, FIGN, AIDA, RAB2A, RBM14, BAZ2A, SSR1, KAT7, MON1B, CLUH, LAMTOR1, DARS1, KCTD2, MAPT, ST8SIA2, NT5E, DNAAF9, MAP1B,
GALNT7, KCNAB1, TRA2B, ATXN1L, CBL, OSBPL8, PARP8, CSRNP3, TBC1D10B, PTPRT, NET1, QKI, WSB1, ST8SIA4, EPB41L4A, SOX21, ABTB3, PANK1, ELAPOR1, PEA15, PARD6B, TMEM250, SH2B3, PHC3, CAMTA1,
PCP4L1, SHMT2, MTMR14, NDFIP1, GPR155, EML1, AEBP2, BORCS7, CREBZF, ETS1, KIF5A, SNTB2, PKIA, CBX3, NCAN, RAB5C, SGTA, MET, SLC35F5, LBH, KIF5C, RGS6, UBE2R2, RPS6KA3, RASA4,
UQCR11, RAB15, UCHL5, TMSB10, OLFML2A, TGOLN2, P2RX7, ETV6, TRIP10, ABCG4, RIMS4, USP24, TNPO1, ARID1A, SCN2B, PPP1R3F, CSNK1G1, KLHL14, DNAJA2, TBC1D9, TWF1, GLG1, EIF4H, DPYSL2, FAM168B,
TRPS1, LRATD2, RAB14, SPIRE1, SLITRK2, NMNAT2, STRIP2, KDM4A, PPP1R9B, LRRC59, VEGFB, DLX4, DVL3, KLF3, MAF, DESI1, SARM1, JCAD, PPP1CB, LIPE, FHIP2B, VTA1, ENAH, MMP24, SOX12,
SZRD1, PURA, KMT2C, PCYT1B, PLAGL2, REPIN1, CREB3L2, ILDR2, MATR3, USP31, VPS53, FOXN3, MARK4, SPOCK2, CAMK2D, STAMBP, AAK1, SP1, CUX1, DGKB, TAOK1, NF1, RC3H1, SNX27, RBFOX1,
ARL3, HNRNPA3, KPNA1, GJC1, MED1, SMU1, IRF6, TNRC6B, GINS4, TENT5C, SHANK2, CCNG2, GFRA1, KIF1A, KSR2, ZIC1, NEURL1B

Gene list: hsa-miR-657
microRNA 657. microRNAs (miRNAs) are short (20-24 nt) non-coding RNAs that are involved in post-transcriptional regulation of gene expression in multicellular organisms by affecting both the stability and translation of mRNAs. miRNAs are transcribed by RNA polymerase II as part of capped and polyadenylated primary transcripts (pri-miRNAs) that can be either protein-coding or non-coding. The primary transcript is cleaved by the Drosha ribonuclease III enzyme to produce an approximately 70-nt stem-loop precursor miRNA (pre-miRNA), which is further cleaved by the cytoplasmic Dicer ribonuclease to generate the mature miRNA and antisense miRNA star (miRNA*) products. The mature miRNA is incorporated into a RNA-induced silencing complex (RISC), which recognizes target mRNAs through imperfect base pairing with the miRNA and most commonly results in translational inhibition or destabilization of the target mRNA. The RefSeq represents the predicted microRNA stem-loop. [provided by RefSeq, Sep 2009] (NCBI Entrez Gene Database, 724027)
Link: http://www.targetscan.org/cgi-bin/targetscan/vert_70/targetscan.cgi?mirg=hsa-miR-657
